# GOLGA5

Organism: Homo sapiens
Source: miEAA, miRTarBase mature

microRNAs (17):
hsa-miR-1296-5p hsa-miR-142-3p hsa-miR-15a-5p hsa-miR-16-5p hsa-miR-4257 hsa-miR-4527 hsa-miR-4684-5p hsa-miR-4768-5p hsa-miR-4797-5p hsa-miR-5683 hsa-miR-6502-3p hsa-miR-6503-5p hsa-miR-6753-3p hsa-miR-6809-3p hsa-miR-6833-3p hsa-miR-7107-3p hsa-miR-7854-3p
